Phenotype: Congenital pulmonary airway malformation
Species: Homo sapiens
Database: Human Phenotype Ontology gene annotations
Description: Congenital pulmonary airway malformation (CPAM) - previously known as congenital cystic adenomatoid malformation (CCAM) - is a relatively rare developmental malformation of the lower respiratory tract. It is a hamartomatous, dysplastic developmental abnormality of the lung characterized by abnormal airway patterning during lung branching morphogenesis and is formed by abnormal branching of the immature bronchioles.
Identifier: HP:0010959
Synonyms: CCAM; Congenital cystic adenomatoid malformation; Congenital cystic adenomatoid malformation of the lung; Congenital cystic disease of the lung; Cystic adenomatoid lung disease
Parent terms: is a Multiple pulmonary cysts; is a Abnormal fetal pulmonary morphology

Genes with this phenotype in their diseases (4):
- CFAP221 (cilia and flagella associated protein 221): primary ciliary dyskinesia 55 (OMIM:279000)
- WNT4 (Wnt family member 4): SERKAL syndrome (OMIM:611812, 1/3)
- PI4KA (phosphatidylinositol 4-kinase alpha): Combined immunodeficiency-multiple intestinal atresia (ORPHA:436252, very rare)
- TTC7A (tetratricopeptide repeat domain 7A): Combined immunodeficiency-multiple intestinal atresia (ORPHA:436252, very rare); gastrointestinal defects and immunodeficiency syndrome 1 (OMIM:243150, 1/16)
